# G protein subunits gamma (GNG)

Organism: Homo sapiens
Source: HGNC gene groups

Guanine nucleotide binding proteins (G proteins) are membrane-associated, heterotrimeric proteins composed of three subunits: alpha, beta and gamma. The specific combination of subunits in heterotrimeric G proteins affects not only which receptor it can bind to, but also which downstream target is affected, providing the means to target specific physiological processes in response to specific external stimuli. G proteins carry lipid modifications on one or more of their subunits to target them to the plasma membrane and to contribute to protein interactions. This entry represents the G protein gamma subunit.

Members (13):
GNG10 GNG11 GNG12 GNG13 GNG14 GNG2 GNG3 GNG4 GNG5 GNG7 GNG8 GNGT1 GNGT2

Identifier: HGNC group 1432
Parent terms: subgroup of Heterotrimeric G proteins
